# Regulation Of PTEN Localization

Organism: Homo sapiens
Source: Enrichr library Reactome Pathways 2024
Set type: genes taking part in a curated pathway
Resource: https://reactome.org/download-data

Genes (9):
UBC UBA52 USP7 UBB RPS27A PTEN XIAP NEDD4 PML
